Organism: Homo sapiens
Source: miEAA, NPInter precursor

microRNAs (2):
- hsa-mir-194-2
- hsa-mir-411

microRNA set: NONHSAG025974
